# Osteodysplasia

Organism: Homo sapiens
Source: Harmonizome dataset DisGeNET Gene-Disease Associations
Set type: disease
Association: gene-disease associations curated from genetic association studies
Measurement: genetic association by data aggregation from genome-wide association and other genetic association studies

Genes (7):
IGF1, TRPC1, PCNT, TYRP1, PRSS1, TYROBP, RANBP2

Link: https://www.disgenet.org/browser/0/1/0/C0410533
